Gene set: Resistance To Insulin-Like Growth Factor I
Species: Homo sapiens
Database: Harmonizome dataset DisGeNET Gene-Disease Associations
Link: https://www.disgenet.org/browser/0/1/0/C1849157
Set type: disease
Association: gene-disease associations curated from genetic association studies
Measurement: genetic association by data aggregation from genome-wide association and other genetic association studies

Genes (50):
ABCC2, ACTB, AKT1, ALK, ANXA5, APBB1, AREG, BCL3, CASP3, CEBPA, CXCR4, EGFR, ERBB3, ESR1, EZR, GDE1, GH1, GHRHR, GIGYF1, GPER1, GRB10, GRK2, HIF1A, IGF1, IGF1R,
IGF2, IGF2BP3, IGF2R, IGFBP3, INSR, IRS1, IRS2, ITGB1, KLHL1, KRAS, MST1R, MTAP, PAK2, PIK3CA, PIK3CB, PIK3CD, PIK3CG, PIK3R1, PIK3R3, PPP1R1B, SALL4, STAT3, STK11, SYCE1L, VEGFA
